Organism: Sus scrofa
Source: Gene Ontology annotations
Aspect: cellular component
Evidence codes: IEA electronic annotation

Genes annotated directly: located in, IEA (10):
BST1 DNM2 DNM3 EZR FLOT1 FLOT2 ICAM5 MYH9 PIP5K1B PSTPIP1

Further genes annotated to more specific terms (1):
SCIMP

GO term: uropod
A membrane projection with related cytoskeletal components at the trailing edge of a cell in the process of migrating or being activated, found on the opposite side of the cell from the leading edge or immunological synapse, respectively.
Identifier: GO:0001931
Synonyms: uropodium
Parent terms: is a plasma membrane bounded cell projection; part of cell trailing edge
Child terms with annotated genes: uropod membrane (2)
